Organism: Homo sapiens
Source: Enrichr library TISSUES Experimental 2025
Set type: genes or proteins expressed in a tissue or cell type
Resource: https://tissues.jensenlab.org/Search

Genes (198):
TOMM7, RPS25, RPS15, GLRX5, NDUFB11, EEF1B2, ATP1B3, ANKRD20A1, SCD5, NOTCH2NLB, PPP2R1A, ANXA5, NNAT, RPS21, RAB23, LAPTM4A, DUSP12, BASP1, PLP1, GLUL, CNTNAP1, PLEKHA7, RPL37, RPL19, EPB41L5,
SPATA9, EIF4B, RPL18A, PRAM1, SPARCL1, SFTPA2, VIM, TMEM214, AARS2, LGALS3, RPL36A, MXRA7, TMSB4X, SRP14, SPINT2, DSTN, RPS15A, MORF4L2, RPL32, RPL6, SFRP4, EIF1, RPS4X, HERPUD1, SOD1,
RPL30, CALM2, ITM2B, FAM133A, IGFBP6, UBC, AFTPH, PRG2, RPS14, RPL27, CD83, ATP5F1B, CYB5R3, MGP, AP2A1, ZNF28, TMSB10, HSP90AA1, USP48, ZNF786, RPS16, TAGLN, PXMP2, RPS13, RPL27A,
KIF23, LGALS1, ITGA5, B2M, CWC22, JUND, VTA1, KIAA1143, RPS6, RPS19, SLC6A17, PLCD1, TSC22D1, ASB8, SLPI, NUP210L, ARFIP2, RPS3A, BEX3, RPL9, TXNIP, SERPING1, RPL4, NDRG1, HSPA5,
HSPA1A, RPL10A, KLF2, DDX55, ATP5F1E, S100A10, RPL23, RPL5, RPS17, RBFOX2, SPARC, NFKBIA, ARV1, RELN, SCAND3, RPS24, SIRT2, CYP4F12, SLF1, RPL11, GPX3, SDHAF4, EEF2, DHX32, RAB3IL1,
CLU, H3-5, ZFP36, RSF1, OTUD6B, S100A5, AGAP3, RPLP2, CAMK2N2, RPL34, RPL39, MYL12A, RPS7, UBA52, NPM1, SYT13, CSRP1, EIF3L, WNT3A, MYL6, UBB, SHISA3, ERP29, COL1A2, RPS29,
HSPA1B, RPLP0, GSN, TMA7, RPS3, RPLP1, ATF4, FYRD1, FTH1, TSC22D3, RPS18, PDCD6IP, RPS28, CRYAB, DNAJC5, CD63, TUBA1A, FUS, EIF4A2, ALDH2, RPS9, RACK1, DCN, INO80B, C1S,
RPL8, RPS8, TEX35, RPS11, TTBK1, PLCD3, TOMM40, APOD, FSTL1, LILRA4, VPS52, TBC1D9B, FSCB, FAM111B, PGAM4, RPL37A, MTPN, RPS27A, EML6, NOP53, RPS23, TPT1, ACTA2

Gene set: SUPERIOR CERVICAL GANGLION
